# hereditary ataxia

Organism: Homo sapiens
Source: Rat Genome Database disease ontology annotations
Evidence codes: IAGP association of genotype and phenotype; ISS sequence or structural similarity

A neurodegenerative disease that is characterized by slowly progressive incoordination of gait and often associated with poor coordination of hands, speech, and eye movements.

Genes annotated directly (21):
- ADCY5 (adenylate cyclase 5): IAGP from ClinVar PMID:28492532
- ATP1A3 (ATPase Na+/K+ transporting subunit alpha 3): IAGP from ClinVar PMID:28492532
- COL4A2 (collagen type IV alpha 2 chain): IAGP from ClinVar PMID:28492532
- EYA1 (EYA transcriptional coactivator and phosphatase 1): IAGP from ClinVar PMID:17576681
- HEXA (hexosaminidase subunit alpha): IAGP from ClinVar PMID:12108829
- KCNA1 (potassium voltage-gated channel subfamily A member 1): IAGP from ClinVar; IAGP from ClinVar PMID:26467025
- KCNC3 (potassium voltage-gated channel subfamily C member 3): IAGP from ClinVar PMID:16501573
- KCNJ11 (potassium inwardly rectifying channel subfamily J member 11): IAGP from ClinVar PMID:25741868
- KIF1A (kinesin family member 1A): IAGP from ClinVar PMID:25741868
- L1CAM (L1 cell adhesion molecule): IAGP from ClinVar PMID:10797421
- MFN2 (mitofusin 2): IAGP from ClinVar PMID:25741868
- PNPT1 (polyribonucleotide nucleotidyltransferase 1): IAGP from ClinVar PMID:17576681
- POLR3A (RNA polymerase III subunit A): IAGP from ClinVar PMID:21855841
- PRKCG (protein kinase C gamma): IAGP from ClinVar; IAGP from ClinVar PMID:25741868
- RNF170 (ring finger protein 170): ISS from MouseDO
- SCN8A (sodium voltage-gated channel alpha subunit 8): IAGP from ClinVar PMID:25741868
- SCYL1 (SCY1 like pseudokinase 1): ISS from MouseDO
- SPG7 (SPG7 matrix AAA peptidase subunit, paraplegin): IAGP from ClinVar PMID:21623769
- SYNE1 (spectrin repeat containing nuclear envelope protein 1): IAGP from ClinVar PMID:25741868
- TTBK2 (tau tubulin kinase 2): IAGP from ClinVar PMID:28492532
- WFS1 (wolframin ER transmembrane glycoprotein): IAGP from ClinVar PMID:19292454

Genes annotated directly: IAGP from ClinVar (19):
ABCD1, ASXL3, CAMTA1, CIC, CLCN2, DEPDC5, DHX30, GFPT1, HMBS, ITM2B, MT-ATP6, MT-ND6, RANBP2, SLC6A3, SPAST, SPTBN2, TOR1A, USP9X, WASF1

Further genes annotated to more specific terms (291):
ABCA2, ADA2, ADGRV1, AFG3L2, AGTR1, AHDC1, ALX4, AMER1, AMPD2, ANKFY1, ANO10, APOA1, APOB, APTX, ATAD3A, ATCAY, ATG4D, ATG5, ATG7, ATM, ATN1, ATP13A2, ATP1A2, ATP1B2, ATP2B3,
ATP5F1B, ATP8A2, ATXN1, ATXN10, ATXN2, ATXN3, ATXN7, ATXN8, ATXN8OS, BAK1, BAX, BEAN1, BECN1, BIK, BRAF, BRAT1, BRF1, BRSK2, C11orf65, C19orf12, CA8, CACNA1A, CACNA1G, CACNB4, CAMTA2,
CAPRIN1, CCDC88C, CDH1, CEP104, CEP290, CERS1, CHD8, CHP1, CIT, CLCN7, CLN6, CNTN4, COA7, COQ4, COQ8A, CTNNB1, CTSA, CUL4B, CWF19L1, CYP7B1, DAB1, DARS2, DNAJC19, DNAJC3, DNMT1,
DOCK7, DYNC1H1, DYSF, EEF2, EIF2A, ELOVL4, ELOVL5, EP300, ERCC4, EXOSC5, EXOSC8, FA2H, FAT1, FAT2, FGF14, FITM2, FMR1, FRMD4A, FRMD5, FXN, GABRA4, GALC, GBA2, GCH1, GDAP2,
GJC2, GRID2, GRM1, GYG2, HACE1, HARS1, HDAC4, HIBCH, HLCS, HMOX1, HPDL, HSPA5, HSPA8, HYOU1, IFNG, IFT140, IL2, IL6, ITPR1, KCNA3, KCNC1, KCND3, KCNMA1, KCNN2, KCNQ2,
KCNT1, KCNV2, KDM5B, KIF1C, KIF26B, KIF7, KMT2A, KMT2B, KMT5B, KPNA4, L2HGDH, LETM1, LOC126859837, LOC126861242, LOC130063717, LRCH2, MAN2B1, MAPK8IP3, MARS2, MBOAT7, MECP2, MKS1, MME, MRE11, MSH6,
MSTO1, MT-CO3, MT-CYB, MT-ND1, MT-TH, MTCL1, MTPAP, MTTP, MYT1L, NAGLU, NAXD, NDUFV1, NEXMIF, NHSL2, NID1, NKX6-2, NLRP3, NOP56, NPC1, NPTX1, NQO1, NUBPL, NUS1, OPA1, P4HB,
PALB2, PAX6, PCNA, PDE1B, PDIA3, PDYN, PEX10, PEX6, PHF8, PHKA1, PIEZO2, PIK3R5, PITRM1, PLA2G6, PLD3, PMM2, PMPCA, PMPCB, PNKP, PNPLA6, POLG, POLR3B, PPP2R2B, PRDM16, PRDX3,
PRX, PUM1, PURA, PUS7, RAB24, RAB3A, RFC1, RFX3, RNF216, RNU12, RNU6ATAC, RPGRIP1L, RPL27A, RTL9, RTN4IP1, RUBCN, RYR1, S100B, SACS, SAMD9, SAMD9L, SART3, SATB2, SCN2A, SCN4A,
SEL1L, SEMA4D, SEMA6B, SEPTIN11, SETX, SHANK3, SIL1, SKOR2, SLC13A3, SLC18A2, SLC1A3, SLC25A46, SLC2A1, SLC52A3, SLC6A1, SLC9A1, SMYD3, SNX14, SOD1, SPEN, SPG21, SPTAN1, STUB1, STXBP1, SURF1,
SYNE2, SYT14, TANGO2, TBC1D24, TBP, TCEAL4, TCF20, TDP1, TDP2, TENM4, TGFBR1, TGM6, TH, THAP11, THG1L, TMEM240, TMEM67, TPP1, TRPC3, TRPV4, TTPA, TUBA4A, TUBB3, TUBB4A, TWNK,
UBA5, UNC13A, VAMP1, VLDLR, VPS13D, VPS39, VPS41, VWA3B, WDR19, WDR45, WDR81, WWOX, XRCC1, ZBTB18, ZFHX3, ZNF236

Identifier: DOID:0050951
Synonyms: hereditary ataxias
Parent terms: is a neurodegenerative disease; is a Ataxia
Child terms with annotated genes: cerebellar ataxia (259); spastic ataxia (59); X-linked hereditary ataxia (7); autosomal dominant sensory ataxia 1 (1); INTELLECTUAL DEVELOPMENTAL DISORDER WITH POOR GROWTH AND WITH OR WITHOUT SEIZURES OR ATAXIA (1); episodic ataxia (25)
